GO term: saccharopine dehydrogenase activity
Species: Dictyostelium discoideum
Database: Gene Ontology annotations
Description: Catalysis of the cleavage of N6-(L-1,3-dicarboxypropyl)-L-lysine to release an amino acid (lysine or glutamate), with the concomitant reduction of an electron acceptor.
Identifier: GO:0004753
Parent terms: is a oxidoreductase activity, acting on the CH-NH group of donors, NAD or NADP as acceptor
Child terms with annotated genes: saccharopine dehydrogenase (NADP+, L-glutamate-forming) activity (1); saccharopine dehydrogenase (NAD+, L-glutamate-forming) activity (1)
Aspect: molecular function
Evidence codes: IBA biological aspect of ancestor

Genes annotated directly (2):
- aass (alanine dehydrogenase/PNT domain-containing protein): enables, IBA
- sdh (saccharopine dehydrogenase): enables, IBA
